# aplastic anemia

Organism: Homo sapiens
Source: Harmonizome dataset DISEASES Text-mining Gene-Disease Association Evidence Scores
Set type: disease
Association: gene-disease associations from automated text-mining of biomedical literature
Measurement: association by text-mining

An anemia that is characterized by a deficiency of red blood cells, white blood cells and platelets produced by bone marrow. (Human Disease Ontology, DOID_12449)

Genes (553):
FANCD2, FANCA, FANCC, PIGA, FANCI, BRIP1, FANCM, RPS19, ALAS2, FANCF, FANCL, FANCE, BRCA2, EPO, FANCG, RPL11, RAD51, RPS17, SAA1, SLX4, RPS24, RPL35A, RPL5, FAAP24, PALB2,
BRCA1, FAN1, CD34, IL3, ABCB7, USP1, ALAS1, THPO, CSF2, RAD51C, HLA-C, UBE2T, RPS26, CD59, RAD18, PUS1, ERCC4, WDR48, STRA13, CD55, SLC25A38, MUS81, RPS14, GLRX5, FANCB,
FAAP100, RPS10, HLA-A, RPL26L1, RPL26, DKC1, YARS2, ATM, DDX11L8, MRE11, DDX11, SBDS, CHEK1, DCLRE1A, FTL, FTH1, TINF2, CD4, CENPS, RARS1, RPS16, TP53, H2AX, TERT, MPL,
SFXN2, RPS26P6, RAD50, NOP10, ATRIP, FECH, RPL7P32, GGNBP1, ZBTB32, CD52, RPS29, TF, TNF, CD48, RNF8, PRKN, TBX21, CSF3, ERCC1, BLM, FLVCR1, RPL35, TERF1, TFRC, SH2D1A,
REV1, XPA, NHP2, IL2, USP12, RPL36, NAAA, SNX5, USP46, INTS7, GOT1, UBE2H, XPC, RPS28, ZBTB16, RPL7, TOP3A, GOT2, RPS25, LIG4, WRN, CEACAM8, PGK1, IGHV4-39, GPR156,
RPS15, PCNA, PRF1, TOPBP1, GAR1, PUS3, CD33, FASLG, ATAD5, SPTAN1, SFXN1, RPL15, HLA-DRB1, YARS1, PRKDC, MLH1, POT1, GPR132, B3GAT1, HP, RAD51AP1, RPLP2, XRCC3, HPR, ABO,
RNF168, EPOR, RPL36AL, KITLG, IL11, JPH4, TELO2, MDC1, RIOK2, RPL14, ISCU, EXD2, FOXP3, NKX6-2, HELQ, GATA2, SLC25A37, RPS2, GSTA2, HFE, SFSWAP, NCAM1, REV3L, GSTA1, XRCC2,
KRT83, RMI2, ERCC2, RECQL, RPS3, GSTA3, GSTA4, SOD2, CD38, MPO, MCM9, PKLR, SUCLA2, GALNT9, FLT3, CCL3, RPL38, PDXK, UBE2W, PSMA7, RPS7, RNF144B, ERAL1, EME1, PARP1,
ALPG, ALPP, ALPL, GGN, ERCC8, JAK2, SLC25A40, POLN, GYPA, CD19, RPS21, RPL37, IL6, WT1, TRNT1, PKM, NSG1, UNC45A, RPL27, RPL23A, TFR2, CHMP1A, IL2RA, ATG10, RMI1,
STAT4, SCAPER, UIMC1, RPL10A, RPL9, ECI2, GSTT4, GSTT1, RAD9A, GATA3, RPL31, RPL21, HAMP, MSN, ALAD, TIGIT, EXO1, DNAH8, AGO2, CAT, RECQL5, RPS6, IPO4, MAPKAPK2, RAD52,
PJA1, CPOX, SPTA1, RAB20, G6PD, DNA2, LIG1, RPL39, XRCC4, NEIL1, STAT1, HPRT1, SPHAR, GGNBP2, RPS15A, RPLP1, EPHA8, UBE2N, FXN, HJV, ALB, PSMB3, EGOT, CTBP1, GNAI1,
TSR2, GSR, ENY2, PGP, RAD17, ADA, NPM1, GSTM1, RPL6, RPS23, CYP2E1, CASP3, RPL30, ABCB10, ZFP36L2, RPL8, KRT84, FUT4, USP11, NOM1, MSH2, TXN, YIPF4, ETV7, PSMD14,
UBA52, HBG2, IRF1, CSDE1, RPL27A, ERCC6, RPL12, IL7R, ELAVL3, HOXB4, RPS4X, CD7, ACTL6A, ERCC5, CHEK2, UEVLD, FEN1, TOP1, RPS20, USP9X, RPA1, CDK12, RPS3A, TCF12, RAD51D,
ITGAL, RPL4, RPS19BP1, RECQL4, CD79A, PAK5, CYGB, XRCC6, KLK12, OTP, RPS18, RPS18P12, UROD, APEH, IGHJ6, IGLV3-10, NHEJ1, AGGF1, MID1, FTMT, ESCO1, HERPUD1, ALDH2, DECR1, CDK10,
TRMU, HLA-E, RPL7A, DCLRE1C, RPL29, RPL19, ITGA2B, GZMB, NUDT9, CAND1, TCHH, PIGM, RPS4Y1, RPL32, PDE4C, CHPF, PPBP, F2, ANXA5, HLA-DMB, TDP2, HBB, HBA1, CSF3R, BUB1,
TAL1, ADH6, RPL34, TSR1, H2BC26, RUNX1, SNHG12, H2BC18, PPP3CB, H2BC1, H2BC5, H2BC9, IL1A, PSMA1, HBA2, SLC19A2, EPHX1, SLC4A3, SCAI, ATR, ATCAY, DHFR, RPL3, MDH2, DARS2,
SLC40A1, TFE3, SORD, BPIFA1, GATM, RPS27A, GGT1, ABAT, UBB, GGT2P, ENO3, UROS, PRMT3, TDO2, PIK3C2A, KCNN4, BCAT1, SEC23B, PANK2, ZSCAN1, IDH2, PIN4, LDHA, SACS, PEX2,
MZF1, RPLP0, TKT, BCS1L, KHDRBS3, H2BC7, H2BC4, IRAK2, NPTX2, ACP3, BACH1, HUS1, MIR181C, CLSPN, DGAT2L6, MAGED2, RBBP8, OAZ3, POLM, PMS2, SMARCA4, CBX3, BRAP, MSH6, SNN,
PSPH, MORF4, UNC5A, E2F8, IKBKG, NBN, EIF2AK2, FUT1, USP14, HGS, TLR8, KLRC1, KLRD1, NTHL1, ARID4A, DDN, HMOX2, MMP17, CEACAM6, VAV1, XPO1, BIN3, GYPE, RBM15, EP400,
GATA1, SFXN4, E2F6, CD28, MT-ATP8, DCT, HAS1, KLF1, THEM5, PTF1A, ACO2, MYO5A, ACO1, STOM, MDH1, HRK, ASL, CDSN, SLC16A2, HMBS, E2F5, ULK1, TADA1, HEPH, SERPINA7,
TET2, TWNK, NFE2, RPIA, POLG, GZMM, PIDD1, LARS1, PKHD1, ATP1A2, TAT, CS, F8, ASPA, PREB, IFNA1, HK1, UMPS, GLRA1, GYPC, TCN2, NUCLEOLIN, ATP6V0A2, GFM1, CD5,
CD2, IDH1, GNE, BAG1, ID2, IL2RG, APRT, RHCE, AHSG, HTRA2, CENPE, ACVRL1, RBX1, PSMD4, FLI1, MSH3, CDKN1A, ZBTB7A, OGDH, FIP1L1, THBD, S100P, ATP1A4, TPR, PARP2,
TFAM, IL20RA, DDX53
